# Abdominal pain

Organism: Homo sapiens
Source: Human Phenotype Ontology gene annotations

An unpleasant sensation characterized by physical discomfort (such as pricking, throbbing, or aching) and perceived to originate in the abdomen.

Genes with this phenotype in their diseases (327):
- ABCA1: Tangier disease (ORPHA:31150, frequent)
- ABCB1: ENCEPHALOPATHY, ACUTE TRANSIENT (OMIM:620950, 3/3)
- ABCB11: Intrahepatic cholestasis of pregnancy (ORPHA:69665, very rare)
- ABCB4: Intrahepatic cholestasis of pregnancy (ORPHA:69665, very rare)
- ABCC2: Dubin-Johnson syndrome (ORPHA:234, occasional)
- ABCD1: Hirschsprung disease (ORPHA:388, very frequent)
- ABCG8: sitosterolemia 1 (OMIM:210250)
- ACTG2: visceral myopathy 1 (OMIM:155310)
- ACTN4: Hereditary steroid-resistant nephrotic syndrome (ORPHA:656, occasional)
- ADA2: deficiency of adenosine deaminase 2 (OMIM:615688)
- ALAD: Porphyria due to ALA dehydratase deficiency (ORPHA:100924, frequent)
- ALDH4A1: Hyperprolinemia type 2 (ORPHA:79101, occasional)
- ALDOB: hereditary fructose intolerance (OMIM:229600); Hereditary fructose intolerance (ORPHA:469, very frequent)
- ALG8: Isolated polycystic liver disease (ORPHA:2924, occasional)
- ANK1: Hereditary spherocytosis (ORPHA:822, occasional)
- ANKFY1: Hereditary steroid-resistant nephrotic syndrome (ORPHA:656, occasional)
- ANLN: Hereditary steroid-resistant nephrotic syndrome (ORPHA:656, occasional)
- APC: gastric adenocarcinoma and proximal polyposis of the stomach (OMIM:619182, 2/5); Desmoid tumor (ORPHA:873, frequent)
- APOL1: Hereditary steroid-resistant nephrotic syndrome (ORPHA:656, occasional)
- APRT: adenine phosphoribosyltransferase deficiency (OMIM:614723, 1/1)
- ARHGAP24: Hereditary steroid-resistant nephrotic syndrome (ORPHA:656, occasional)
- ARHGDIA: Hereditary steroid-resistant nephrotic syndrome (ORPHA:656, occasional)
- ASXL1: Aggressive systemic mastocytosis (ORPHA:98850, frequent); Systemic mastocytosis with associated hematologic neoplasm (ORPHA:98849, occasional)
- ATM: Familial colorectal cancer Type X (ORPHA:440437, very frequent)
- ATP7A: Hirschsprung disease (ORPHA:388, very frequent)
- ATP7B: Wilson disease (ORPHA:905, occasional)
- ATP8B1: Intrahepatic cholestasis of pregnancy (ORPHA:69665, very rare)
- AVIL: Hereditary steroid-resistant nephrotic syndrome (ORPHA:656, occasional)
- BAZ1B: Williams syndrome (ORPHA:904, very frequent)
- BCL10: MALT lymphoma (ORPHA:52417, occasional)
- BCL11A: Hereditary persistence of fetal hemoglobin-sickle cell disease syndrome (ORPHA:251380, occasional)
- BCOR: Acute promyelocytic leukemia (ORPHA:520, occasional)
- BIRC3: MALT lymphoma (ORPHA:52417, occasional)
- BMP2: hemochromatosis type 1 (OMIM:235200)
- BMP6: Symptomatic form of HFE-related hemochromatosis (ORPHA:465508, frequent)
- BMPR1A: Familial colorectal cancer Type X (ORPHA:440437, very frequent); juvenile polyposis syndrome (OMIM:174900, frequent); Juvenile polyposis of infancy (ORPHA:79076, frequent)
- BNC2: Posterior urethral valve (ORPHA:93110, occasional)
- BRCA1: Primary peritoneal carcinoma (ORPHA:168829, very frequent); Cholangiocarcinoma (ORPHA:70567, occasional); Familial pancreatic carcinoma (ORPHA:1333, very frequent)
- BRCA2: Familial colorectal cancer Type X (ORPHA:440437, very frequent); Cholangiocarcinoma (ORPHA:70567, occasional); Nephroblastoma (ORPHA:654, frequent); 1 more
- BUD23 (BUD23 rRNA methyltransferase and ribosome maturation factor): Williams syndrome (ORPHA:904, very frequent)
- C4A: Behçet disease (ORPHA:117, frequent)
- CALR: Budd-Chiari syndrome (ORPHA:131, frequent)
- CARD8: inflammatory bowel disease 30 (OMIM:619079, 3/3)
- CASK: anemia, nonspherocytic hemolytic, due to G6PD deficiency (OMIM:300908, 11/11)
- CASR: Autosomal dominant hypocalcemia (ORPHA:428, frequent); Autosomal dominant hereditary chronic pancreatitis (ORPHA:676, very frequent)
- CBL: Aggressive systemic mastocytosis (ORPHA:98850, frequent)
- CCND1: Von Hippel-Lindau disease (ORPHA:892, occasional)
- CCR1 (C-C motif chemokine receptor 1): Behçet disease (ORPHA:117, frequent)
- CD2AP: Hereditary steroid-resistant nephrotic syndrome (ORPHA:656, occasional)
- CD4: Whipple disease (ORPHA:3452, very frequent)
- CD46: HELLP syndrome (ORPHA:244242, occasional)
- CD55: protein-losing enteropathy (OMIM:226300, 4/11)
- CDKN1B: Multiple endocrine neoplasia type 1 (ORPHA:652, frequent)
- CDKN2A: Adrenocortical carcinoma (ORPHA:1501, frequent); Familial pancreatic carcinoma (ORPHA:1333, very frequent)
- CDKN2B: Multiple endocrine neoplasia type 1 (ORPHA:652, frequent)
- CEBPE: immunodeficiency 108 (OMIM:260570, 3/3)
- CEL: maturity-onset diabetes of the young type 8 (OMIM:609812)
- CFH: HELLP syndrome (ORPHA:244242, occasional)
- CFI: HELLP syndrome (ORPHA:244242, occasional)
- CFTR: hereditary chronic pancreatitis (OMIM:167800)
- CHEK2: Familial colorectal cancer Type X (ORPHA:440437, very frequent)
- CLCNKB (chloride voltage-gated channel Kb): Gitelman syndrome (ORPHA:358, frequent)
- CLDN16: renal hypomagnesemia 3 (OMIM:248250, 9/25)
- CLIP2: Williams syndrome (ORPHA:904, very frequent)
- CLPB: Autosomal dominant severe congenital neutropenia (ORPHA:486, frequent)
- CNBP: Proximal myotonic myopathy (ORPHA:606, frequent)
- COL4A3: Hereditary steroid-resistant nephrotic syndrome (ORPHA:656, occasional)
- COQ8B: Hereditary steroid-resistant nephrotic syndrome (ORPHA:656, occasional)
- CORIN: Preeclampsia (ORPHA:275555, occasional)
- CPA1: Autosomal dominant hereditary chronic pancreatitis (ORPHA:676, very frequent)
- CPOX (coproporphyrinogen oxidase): hereditary coproporphyria (OMIM:121300, 1/4); Hereditary coproporphyria (ORPHA:79273, very frequent)
- CRB2: Hereditary steroid-resistant nephrotic syndrome (ORPHA:656, occasional)
- CTLA4: Granulomatosis with polyangiitis (ORPHA:900, frequent)
- CTNNB1: Pediatric hepatocellular carcinoma (ORPHA:33402, very frequent); Adrenocortical carcinoma (ORPHA:1501, frequent); Desmoid tumor (ORPHA:873, frequent)
- CTR9: Nephroblastoma (ORPHA:654, frequent)
- CTRC: hereditary chronic pancreatitis (OMIM:167800); Autosomal dominant hereditary chronic pancreatitis (ORPHA:676, very frequent)
- DAAM2: Hereditary steroid-resistant nephrotic syndrome (ORPHA:656, occasional)
- DDIT3: Myxoid/round cell liposarcoma (ORPHA:99967, occasional)
- DIS3L2 (DIS3 like 3'-5' exoribonuclease 2): Nephroblastoma (ORPHA:654, frequent)
- DMPK: Congenital-onset Steinert myotonic dystrophy (ORPHA:589821, occasional)
- DNAJC30: Williams syndrome (ORPHA:904, very frequent)
- DNASE1L3 (deoxyribonuclease 1L3): Hypocomplementemic urticarial vasculitis (ORPHA:36412, frequent)
- ECE1: Hirschsprung disease (ORPHA:388, very frequent)
- EDN3: Hirschsprung disease (ORPHA:388, very frequent); Waardenburg-Shah syndrome (ORPHA:897, frequent)
- EDNRB: Hirschsprung disease (ORPHA:388, very frequent); Waardenburg-Shah syndrome (ORPHA:897, frequent)
- EIF4H: Williams syndrome (ORPHA:904, very frequent)
- ELANE: Autosomal dominant severe congenital neutropenia (ORPHA:486, frequent); Cyclic neutropenia (ORPHA:2686, occasional)
- ELF4 (E74 like ETS transcription factor 4): autoinflammatory syndrome, familial, X-linked, Behcet-like 2 (OMIM:301074, 1/3)
- ELN: Williams syndrome (ORPHA:904, very frequent)
- EMP2: Hereditary steroid-resistant nephrotic syndrome (ORPHA:656, occasional)
- EPB41: Hereditary elliptocytosis (ORPHA:288, very rare)
- EPB42: Hereditary spherocytosis (ORPHA:822, occasional)
- EPCAM: Lynch syndrome (ORPHA:144, very frequent)
- EPOR: Primary familial and congenital erythrocytosis (ORPHA:90042, frequent)
- ERAP1: Behçet disease (ORPHA:117, frequent)
- ERBB2: Hirschsprung disease (ORPHA:388, very frequent)
- ERBB3: Hirschsprung disease (ORPHA:388, very frequent)
- EWSR1: Desmoplastic small round cell tumor (ORPHA:83469, very frequent)
- F5: Budd-Chiari syndrome (ORPHA:131, frequent)
- FAS: Behçet disease (ORPHA:117, frequent)
- FDXR: multiple mitochondrial dysfunctions syndrome 9B (OMIM:620887, 1/1)
- FGF13: developmental and epileptic encephalopathy, 90 (OMIM:301058, 1/7)
- FIP1L1: Acute promyelocytic leukemia (ORPHA:520, occasional)
- FKBP6: Williams syndrome (ORPHA:904, very frequent)
- FLT1: Preeclampsia (ORPHA:275555, occasional)
- FOXP1: MALT lymphoma (ORPHA:52417, occasional)
- FSHR: ovarian hyperstimulation syndrome (OMIM:608115); Ovarian hyperstimulation syndrome (ORPHA:64739, very frequent)
- FUS: Myxoid/round cell liposarcoma (ORPHA:99967, occasional)
- G6PD: anemia, nonspherocytic hemolytic, due to G6PD deficiency (OMIM:300908, 11/11)
- GAPVD1: Hereditary steroid-resistant nephrotic syndrome (ORPHA:656, occasional)
- GBA1: Gaucher disease type 1 (ORPHA:77259, frequent)
- GCGR: GCGR-related hyperglucagonemia (OMIM:619290, 1/3); GCGR-related hyperglucagonemia (ORPHA:438274, frequent)
- GDNF (glial cell derived neurotrophic factor): Hirschsprung disease (ORPHA:388, very frequent)
- GFI1: Autosomal dominant severe congenital neutropenia (ORPHA:486, frequent)
- GHSR: Short stature due to GHSR deficiency (ORPHA:314811, very frequent)
- GLA: Fabry disease (OMIM:301500); Fabry disease (ORPHA:324, very frequent)
- GNA11: Autosomal dominant hypocalcemia (ORPHA:428, frequent)
- GOSR2: muscular dystrophy, congenital, with or without seizures (OMIM:620166, 1/2)
- GPC3: Nephroblastoma (ORPHA:654, frequent)
- GPR35: Primary sclerosing cholangitis (ORPHA:171, occasional)
- GTF2I (general transcription factor IIi): Williams syndrome (ORPHA:904, very frequent)
- GTF2IRD1: Williams syndrome (ORPHA:904, very frequent)
- GTF2IRD2: Williams syndrome (ORPHA:904, very frequent)
- GUCY2C: congenital diarrhea 6 (OMIM:614616)
- GUK1: mitochondrial DNA depletion syndrome-21 (OMIM:621071, 1/1)
- GYPC: Hereditary elliptocytosis (ORPHA:288, very rare)
- H19: Nephroblastoma (ORPHA:654, frequent)
- HBB: sickle cell disease (OMIM:603903); Hereditary persistence of fetal hemoglobin-sickle cell disease syndrome (ORPHA:251380, occasional); Hemoglobin D disease (ORPHA:90039, very rare)
- HBG1 (hemoglobin subunit gamma 1): Hereditary persistence of fetal hemoglobin-sickle cell disease syndrome (ORPHA:251380, occasional)
- HBG2: Hereditary persistence of fetal hemoglobin-sickle cell disease syndrome (ORPHA:251380, occasional)
- HELLPAR: HELLP syndrome (ORPHA:244242, occasional)
- HFE: Symptomatic form of HFE-related hemochromatosis (ORPHA:465508, frequent); hemochromatosis type 1 (OMIM:235200)
- HIVEP2: intellectual developmental disorder, autosomal dominant 43 (OMIM:616977, 1/6)
- HLA-B: Giant cell arteritis (ORPHA:397, occasional); Behçet disease (ORPHA:117, frequent); Reactive arthritis (ORPHA:29207, frequent); 1 more
- HLA-DPA1: Granulomatosis with polyangiitis (ORPHA:900, frequent)
- HLA-DPB1: Granulomatosis with polyangiitis (ORPHA:900, frequent)
- HLA-DQA1: celiac disease (OMIM:212750)
- HLA-DQB1: celiac disease (OMIM:212750)
- HLA-DRB1: Giant cell arteritis (ORPHA:397, occasional); Systemic-onset juvenile idiopathic arthritis (ORPHA:85414, occasional)
- HMBS: acute intermittent porphyria (autosomal dominant) (OMIM:176000); Acute intermittent porphyria (ORPHA:79276, very frequent)
- HPS1: Hermansky-Pudlak syndrome 1 (OMIM:203300)
- HS3ST6 (heparan sulfate-glucosamine 3-sulfotransferase 6): angioedema, hereditary, 8 (OMIM:619367)
- IFNGR1: Behçet disease (ORPHA:117, frequent)
- IGH (immunoglobulin heavy locus): MALT lymphoma (ORPHA:52417, occasional)
- IKZF1: Stevens-Johnson syndrome (ORPHA:36426, occasional)
- IL10: Behçet disease (ORPHA:117, frequent)
- IL12A: Behçet disease (ORPHA:117, frequent)
- IL12A-AS1: Behçet disease (ORPHA:117, frequent)
- IL23R: Behçet disease (ORPHA:117, frequent)
- IL6: Systemic-onset juvenile idiopathic arthritis (ORPHA:85414, occasional); inflammatory bowel disease 1 (OMIM:266600)
- INF2: Hereditary steroid-resistant nephrotic syndrome (ORPHA:656, occasional)
- IRAK1: Pediatric systemic lupus erythematosus (ORPHA:93552, occasional)
- IRF2BP2: Acute promyelocytic leukemia (ORPHA:520, occasional)
- IRF4: Whipple disease (ORPHA:3452, very frequent); immunodeficiency 131 (OMIM:621097, 1/1)
- JAK2: Polycythemia vera (ORPHA:729, very frequent); Budd-Chiari syndrome (ORPHA:131, frequent)
- KANK2: Hereditary steroid-resistant nephrotic syndrome (ORPHA:656, occasional)
- KCNN4: Dehydrated hereditary stomatocytosis (ORPHA:3202, occasional)
- KIF1B: neuroblastoma, susceptibility to, 1 (OMIM:256700)
- KIT: Systemic mastocytosis with associated hematologic neoplasm (ORPHA:98849, occasional); Cutaneous mastocytoma (ORPHA:79455, occasional)
- KLF1: Hereditary persistence of fetal hemoglobin-sickle cell disease syndrome (ORPHA:251380, occasional)
- KLRC4: Behçet disease (ORPHA:117, frequent)
- KRAS: Lynch syndrome (ORPHA:144, very frequent); Familial pancreatic carcinoma (ORPHA:1333, very frequent)
- LACC1: Systemic-onset juvenile idiopathic arthritis (ORPHA:85414, occasional)
- LAMA5: Hereditary steroid-resistant nephrotic syndrome (ORPHA:656, occasional)
- LIG3: Mitochondrial neurogastrointestinal encephalomyopathy (ORPHA:298, very frequent)
- LIMK1: Williams syndrome (ORPHA:904, very frequent)
- LRP5: Isolated polycystic liver disease (ORPHA:2924, occasional)
- LYN: autoinflammatory disease, systemic, with vasculitis (OMIM:620376, 3/3)
- MAGI2: Hereditary steroid-resistant nephrotic syndrome (ORPHA:656, occasional)
- MALT1: MALT lymphoma (ORPHA:52417, occasional)
- MCM6: Lactose Intolerance, Adult Type (OMIM:223100)
- MED12: cholestasis-pigmentary retinopathy-cleft palate syndrome (OMIM:301068, 2/4)
- MEFV: autosomal recessive familial Mediterranean fever (OMIM:249100, 353/446); Familial Mediterranean fever (ORPHA:342, very frequent); Behçet disease (ORPHA:117, frequent); 1 more
- MEN1: Multiple endocrine neoplasia type 1 (ORPHA:652, frequent)
- MET (MET proto-oncogene, receptor tyrosine kinase): Pediatric hepatocellular carcinoma (ORPHA:33402, very frequent)
- METTL27: Williams syndrome (ORPHA:904, very frequent)
- MIF: Systemic-onset juvenile idiopathic arthritis (ORPHA:85414, occasional)
- MITF: Waardenburg-Shah syndrome (ORPHA:897, frequent)
- MLH1: Lynch syndrome (ORPHA:144, very frequent)
- MLYCD: malonic aciduria (OMIM:248360)
- MMUT (methylmalonyl-CoA mutase): Vitamin B12-unresponsive methylmalonic acidemia type mut- (ORPHA:79312, occasional)
- MSH2: Lynch syndrome (ORPHA:144, very frequent)
- MSH6: Lynch syndrome (ORPHA:144, very frequent)
- MST1: Primary sclerosing cholangitis (ORPHA:171, occasional)
- MUTYH: Familial colorectal cancer Type X (ORPHA:440437, very frequent)
- MVK: hyperimmunoglobulinemia D with periodic fever (OMIM:260920, 74/110); Hyperimmunoglobulinemia D with periodic fever (ORPHA:343, very frequent)
- MYC: Burkitt lymphoma (ORPHA:543, occasional)
- MYO1E: Hereditary steroid-resistant nephrotic syndrome (ORPHA:656, occasional)
- NABP1 (nucleic acid binding protein 1): Acute promyelocytic leukemia (ORPHA:520, occasional)
- NCF1: Williams syndrome (ORPHA:904, very frequent)
- NCF4: granulomatous disease, chronic, autosomal recessive, cytochrome b-positive, type 3 (OMIM:613960, 1/1)
- NKX2-5: Hereditary progressive cardiac conduction defect (ORPHA:871, frequent)
- NLRP12: familial cold autoinflammatory syndrome 2 (OMIM:611762)
- NLRP3: Familial cold urticaria (ORPHA:47045, occasional); Muckle-Wells syndrome (ORPHA:575, frequent)
- NOD2: YAO SYNDROME (OMIM:617321, 34/52); inflammatory bowel disease 1 (OMIM:266600)
- NPAT: Familial colorectal cancer Type X (ORPHA:440437, very frequent)
- NPHS1: Hereditary steroid-resistant nephrotic syndrome (ORPHA:656, occasional)
- NPHS2 (NPHS2 stomatin family member, podocin): Hereditary steroid-resistant nephrotic syndrome (ORPHA:656, occasional)
- NPM1: Acute promyelocytic leukemia (ORPHA:520, occasional)
- NR1H4: Intrahepatic cholestasis of pregnancy (ORPHA:69665, very rare)
- NRTN: Hirschsprung disease (ORPHA:388, very frequent)
- NUMA1: Acute promyelocytic leukemia (ORPHA:520, occasional)
- NUP107 (nucleoporin 107): Hereditary steroid-resistant nephrotic syndrome (ORPHA:656, occasional)
- NUP133: Hereditary steroid-resistant nephrotic syndrome (ORPHA:656, occasional)
- NUP160: Hereditary steroid-resistant nephrotic syndrome (ORPHA:656, occasional)
- NUP205: Hereditary steroid-resistant nephrotic syndrome (ORPHA:656, occasional)
- NUP37: Hereditary steroid-resistant nephrotic syndrome (ORPHA:656, occasional)
- NUP85: Hereditary steroid-resistant nephrotic syndrome (ORPHA:656, occasional)
- NUP93: Hereditary steroid-resistant nephrotic syndrome (ORPHA:656, occasional)
- OPLAH: 5-oxoprolinase deficiency (OMIM:260005)
- OTC: ornithine carbamoyltransferase deficiency (OMIM:311250, 4/69)
- OTULIN (OTU deubiquitinase with linear linkage specificity): autoinflammation, panniculitis, and dermatosis syndrome, autosomal recessive (OMIM:617099, 1/3)
- P4HA2 (prolyl 4-hydroxylase subunit alpha 2): Giant cell arteritis (ORPHA:397, occasional)
- PALB2: Familial pancreatic carcinoma (ORPHA:1333, very frequent)
- PALLD: Familial pancreatic carcinoma (ORPHA:1333, very frequent)
- PAX2: Hereditary steroid-resistant nephrotic syndrome (ORPHA:656, occasional)
- PIEZO1: Dehydrated hereditary stomatocytosis (ORPHA:3202, occasional)
- PIGT: Paroxysmal Nocturnal Hemoglobinuria 2 (OMIM:615399, 1/1)
- PIGY: hyperphosphatasia with impaired intellectual development syndrome 6 (OMIM:616809, 2/2)
- PIK3CA: Lynch syndrome (ORPHA:144, very frequent)
- PIK3CG: immunodeficiency 97 with autoinflammation (OMIM:619802, 1/1)
- PKHD1: Caroli disease (ORPHA:53035, frequent)
- PLCE1: Hereditary steroid-resistant nephrotic syndrome (ORPHA:656, occasional)
- PLD4: Systemic Lupus Erythematosus 18 (OMIM:621369, 1/1)
- PML (PML nuclear body scaffold): Acute promyelocytic leukemia (ORPHA:520, occasional)
- PMS1: Lynch syndrome (ORPHA:144, very frequent)
- PMS2: Lynch syndrome (ORPHA:144, very frequent)
- POLD1: Familial colorectal cancer Type X (ORPHA:440437, very frequent)
- POLE: Familial colorectal cancer Type X (ORPHA:440437, very frequent)
- POLG: Mitochondrial neurogastrointestinal encephalomyopathy (ORPHA:298, very frequent); mitochondrial DNA depletion syndrome 4b (OMIM:613662); mitochondrial DNA depletion syndrome 1 (OMIM:603041, 17/18)
- POMT1 (protein O-mannosyltransferase 1): POMT1-related limb-girdle muscular dystrophy R11 (ORPHA:86812, occasional)
- PORCN: Focal dermal hypoplasia (ORPHA:2092, occasional)
- POU6F2: Nephroblastoma (ORPHA:654, frequent)
- PPOX: variegate porphyria (OMIM:176200, 1/1); Variegate porphyria (ORPHA:79473, very frequent)
- PRKAR1A: Adrenocortical carcinoma (ORPHA:1501, frequent); Acute promyelocytic leukemia (ORPHA:520, occasional)
- PRKCSH: Isolated polycystic liver disease (ORPHA:2924, occasional)
- PRSS1: hereditary chronic pancreatitis (OMIM:167800); Autosomal dominant hereditary chronic pancreatitis (ORPHA:676, very frequent)
- PRSS2: hereditary chronic pancreatitis (OMIM:167800); Autosomal dominant hereditary chronic pancreatitis (ORPHA:676, very frequent)
- PRTN3: Granulomatosis with polyangiitis (ORPHA:900, frequent)
- PTEN: Juvenile polyposis of infancy (ORPHA:79076, frequent)
- PTPN22: Giant cell arteritis (ORPHA:397, occasional); Granulomatosis with polyangiitis (ORPHA:900, frequent)
- PTPN3: Cholangiocarcinoma (ORPHA:70567, occasional)
- PTPRO: Hereditary steroid-resistant nephrotic syndrome (ORPHA:656, occasional)
- RABL3: Familial pancreatic carcinoma (ORPHA:1333, very frequent)
- RAD21: Mungan syndrome (OMIM:611376, 3/3)
- RARA: Acute promyelocytic leukemia (ORPHA:520, occasional)
- RBCK1: polyglucosan body myopathy 1 with or without immunodeficiency (OMIM:615895, 2/3)
- REST: Nephroblastoma (ORPHA:654, frequent)
- RET: Hirschsprung disease (ORPHA:388, very frequent)
- RFC2 (replication factor C subunit 2): Williams syndrome (ORPHA:904, very frequent)
- RIPK1: autoinflammation with episodic fever and lymphadenopathy (OMIM:618852, 5/12)
- RNF168: RIDDLE syndrome (ORPHA:420741, occasional)
- RNU6ATAC: Mendez-Johnson immunoneurologic syndrome (OMIM:621585, 1/1)
- ROS1: Cholangiocarcinoma (ORPHA:70567, occasional)
- RPS20: Familial colorectal cancer Type X (ORPHA:440437, very frequent)
- RRM2B: Mitochondrial neurogastrointestinal encephalomyopathy (ORPHA:298, very frequent)
- RUNX1: Aggressive systemic mastocytosis (ORPHA:98850, frequent)
- SAA1 (serum amyloid A1): AA amyloidosis (ORPHA:85445, frequent)
- SAT1: Pediatric systemic lupus erythematosus (ORPHA:93552, occasional)
- SCARB2: Gaucher disease type 1 (ORPHA:77259, frequent)
- SCN1B: Hereditary progressive cardiac conduction defect (ORPHA:871, frequent)
- SCN5A: Hereditary progressive cardiac conduction defect (ORPHA:871, frequent)
- SDHA: Carney triad (ORPHA:139411, very frequent); Carney-Stratakis syndrome (ORPHA:97286, frequent)
- SDHB (succinate dehydrogenase complex iron sulfur subunit B): Carney triad (ORPHA:139411, very frequent); Carney-Stratakis syndrome (ORPHA:97286, frequent)
- SDHC (succinate dehydrogenase complex subunit C): Carney triad (ORPHA:139411, very frequent); Carney-Stratakis syndrome (ORPHA:97286, frequent)
- SDHD (succinate dehydrogenase complex subunit D): Carney-Stratakis syndrome (ORPHA:97286, frequent)
- SEC63: Isolated polycystic liver disease (ORPHA:2924, occasional)
- SEMA3C: Hirschsprung disease (ORPHA:388, very frequent)
- SEMA3D: Hirschsprung disease (ORPHA:388, very frequent)
- SEMA4A: Familial colorectal cancer Type X (ORPHA:440437, very frequent)
- SEMA4D: Primary sclerosing cholangitis (ORPHA:171, occasional)
- SERPING1: hereditary angioedema with C1Inh deficiency (OMIM:106100); Hereditary angioedema type 1 (ORPHA:100050, very frequent)
- SI: congenital sucrase-isomaltase deficiency (OMIM:222900); Congenital sucrase-isomaltase deficiency (ORPHA:35122, very frequent)
- SLC12A3: Gitelman syndrome (ORPHA:358, frequent); Gitelman syndrome (OMIM:263800, occasional)
- SLC25A26: combined oxidative phosphorylation deficiency 28 (OMIM:616794)
- SLC4A1: Hereditary spherocytosis (ORPHA:822, occasional); Dehydrated hereditary stomatocytosis (ORPHA:3202, occasional)
- SMAD4: juvenile polyposis syndrome (OMIM:174900, frequent); Familial pancreatic carcinoma (ORPHA:1333, very frequent)
- SMO: Hirschsprung disease (ORPHA:388, very frequent)
- SMPD1: Chronic neurovisceral acid sphingomyelinase deficiency (ORPHA:618891, occasional)
- SOX10: Waardenburg-Shah syndrome (ORPHA:897, frequent); Peripheral demyelinating neuropathy-central dysmyelinating leukodystrophy-Waardenburg syndrome-Hirschsprung disease (ORPHA:163746, very frequent)
- SPINK1: hereditary chronic pancreatitis (OMIM:167800); Tropical Calcific Pancreatitis (OMIM:608189)
- SPP1: Pediatric systemic lupus erythematosus (ORPHA:93552, occasional)
- SPTA1: Hereditary spherocytosis (ORPHA:822, occasional); Hereditary elliptocytosis (ORPHA:288, very rare)
- SPTB: Hereditary spherocytosis (ORPHA:822, occasional); Hereditary elliptocytosis (ORPHA:288, very rare)
- SPTBN1: developmental delay, impaired speech, and behavioral abnormalities (OMIM:619475, 1/29)
- SREBF1: Hirschsprung disease (ORPHA:388, very frequent)
- SRP19: Autosomal dominant severe congenital neutropenia (ORPHA:486, frequent)
- SRSF2: Aggressive systemic mastocytosis (ORPHA:98850, frequent); Systemic mastocytosis with associated hematologic neoplasm (ORPHA:98849, occasional)
- STAT3: hyper-IgE recurrent infection syndrome 1, autosomal dominant (OMIM:147060, 17/70); Acute promyelocytic leukemia (ORPHA:520, occasional)
- STAT4: Behçet disease (ORPHA:117, frequent); Pediatric systemic lupus erythematosus (ORPHA:93552, occasional)
- STAT5B (signal transducer and activator of transcription 5B): Acute promyelocytic leukemia (ORPHA:520, occasional)
- STK11: Peutz-Jeghers syndrome (OMIM:175200, 2/2); Peutz-Jeghers syndrome (ORPHA:2869, occasional)
- STOX1: Preeclampsia (ORPHA:275555, occasional)
- STX1A: Williams syndrome (ORPHA:904, very frequent)
- SYK: immunodeficiency 82 with systemic inflammation (OMIM:619381, 1/6)
- TBC1D8B: Hereditary steroid-resistant nephrotic syndrome (ORPHA:656, occasional)
- TBK1: autoinflammation with arthritis and vasculitis (OMIM:620880, 1/4)
- TBL1XR1: Acute promyelocytic leukemia (ORPHA:520, occasional)
- TBL2: Williams syndrome (ORPHA:904, very frequent)
- TCF4: Primary sclerosing cholangitis (ORPHA:171, occasional)
- TCIRG1: Autosomal dominant severe congenital neutropenia (ORPHA:486, frequent)
- TERT: Adrenocortical carcinoma (ORPHA:1501, frequent)
- TET2: Aggressive systemic mastocytosis (ORPHA:98850, frequent); Systemic mastocytosis with associated hematologic neoplasm (ORPHA:98849, occasional)
- TFR2: TFR2-related hemochromatosis (ORPHA:225123, occasional)
- TGFBR2: Lynch syndrome (ORPHA:144, very frequent)
- TLR4: Behçet disease (ORPHA:117, frequent)
- TMEM270 (transmembrane protein 270): Williams syndrome (ORPHA:904, very frequent)
- TNFRSF1A: TNF receptor 1-associated periodic fever syndrome (OMIM:142680, 132/183); Tumor necrosis factor receptor 1 associated periodic syndrome (ORPHA:32960, very frequent)
- TP53: Adrenocortical carcinoma (ORPHA:1501, frequent); Familial pancreatic carcinoma (ORPHA:1333, very frequent)
- TREH: Trehalase deficiency (ORPHA:103909, occasional); Trehalase Deficiency (OMIM:612119)
- TRIM28: Nephroblastoma (ORPHA:654, frequent)
- TRIP13: Nephroblastoma (ORPHA:654, frequent)
- TRPC6: Hereditary steroid-resistant nephrotic syndrome (ORPHA:656, occasional)
- TRPM4: Hereditary progressive cardiac conduction defect (ORPHA:871, frequent)
- TRPV6: Autosomal dominant hereditary chronic pancreatitis (ORPHA:676, very frequent)
- TRU-TCA1-1: thyroid hormone metabolism, abnormal, 3 (OMIM:620198, 1/1)
- TSC1: Lymphangioleiomyomatosis (ORPHA:538, frequent)
- TSC2: Lymphangioleiomyomatosis (ORPHA:538, frequent)
- TYMP: Mitochondrial neurogastrointestinal encephalomyopathy (ORPHA:298, very frequent); mitochondrial DNA depletion syndrome 1 (OMIM:603041, 17/18)
- UBAC2: Behçet disease (ORPHA:117, frequent)
- UNC45A: osteootohepatoenteric syndrome (OMIM:619377, 1/4)
- UQCRH: mitochondrial complex III deficiency, nuclear type 11 (OMIM:620137, 1/2)
- VHL: Von Hippel-Lindau disease (ORPHA:892, occasional)
- VPS37D: Williams syndrome (ORPHA:904, very frequent)
- WT1: Desmoplastic small round cell tumor (ORPHA:83469, very frequent); Nephroblastoma (ORPHA:654, frequent); Hereditary steroid-resistant nephrotic syndrome (ORPHA:656, occasional)
- ZBTB16: Acute promyelocytic leukemia (ORPHA:520, occasional)
- ZNRF3: Adrenocortical carcinoma (ORPHA:1501, frequent)

Further genes annotated to more specific terms (31):
PNPT1, SDHAF2, LPL, EPAS1, DGAT1, TXNRD2, CPT2, DNMT3A, COL4A6, TMEM127, ATRX, NF1, PIGA, F12, NNT, ESR1, FH, GNE, MRAP, COL4A5, MNX1, STAR, DLST, MAX, MDH2,
MC2R, SLC25A11, HEXB, FLI1, CDC73, ALK

Identifier: HP:0002027
Synonyms: Pain in stomach; Stomach pain
Parent terms: is a Abdominal symptom; is a Pain
Child terms with annotated genes: Episodic abdominal pain (37); Abdominal colic (5); Abdominal cramps (8); Abdominal rigidity (1); Dyspepsia (2)
